# response to anoxia (GO:0034059)

Organism: Rattus norvegicus
Source: miEAA, GO Annotations indirect mature

microRNAs (4):
- rno-miR-133a-3p
- rno-miR-133b-3p
- rno-miR-26b-5p
- rno-miR-30c-5p
